Organism: Homo sapiens
Source: Biocyc, Enrichment Map gene sets

Genes (12):
- AUH (AU RNA binding methylglutaconyl-CoA hydratase)
- BCAT1 (branched chain amino acid transaminase 1)
- BCAT2 (branched chain amino acid transaminase 2)
- BCKDHA (branched chain keto acid dehydrogenase E1 subunit alpha)
- BCKDHB (branched chain keto acid dehydrogenase E1 subunit beta)
- DBT (dihydrolipoamide branched chain transacylase E2)
- DLD (dihydrolipoamide dehydrogenase)
- HMGCL (3-hydroxy-3-methylglutaryl-CoA lyase)
- HMGCLL1 (3-hydroxy-3-methylglutaryl-CoA lyase like 1)
- IVD (isovaleryl-CoA dehydrogenase)
- MCCC1 (methylcrotonyl-CoA carboxylase subunit 1)
- MCCC2 (methylcrotonyl-CoA carboxylase subunit 2)

Pathway: L-leucine degradation
Identifier: LEU-DEG2-PWY
